GO term: mitochondrial outer membrane
Species: Sus scrofa
Database: Gene Ontology annotations
Description: The outer, i.e. cytoplasm-facing, lipid bilayer of the mitochondrial envelope.
Identifier: GO:0005741
Synonyms: mitochondrion outer membrane; outer mitochondrial membrane; outer mitochondrion membrane
Parent terms: is a mitochondrial membrane; is a organelle outer membrane
Child terms with annotated genes: cytoplasmic side of mitochondrial outer membrane (8); outer mitochondrial membrane protein complex (12)
Aspect: cellular component
Evidence codes: EXP inferred from experiment; IBA biological aspect of ancestor; IEA electronic annotation; ISS sequence or structural similarity

Genes annotated directly (6):
- BCL2L1 (BCL2 like 1): located in, IEA | is active in, IBA
- DAO (D-amino acid oxidase): colocalizes with, IEA
- FATE1 (fetal and adult testis expressed 1): is active in, IBA | located in, ISS; IEA
- FUNDC2 (FUN14 domain containing 2): is active in, IBA | located in, ISS; IEA
- KMO (kynurenine 3-monooxygenase): is active in, IBA | located in, ISS; IEA
- STING1 (stimulator of interferon response cGAMP interactor 1): located in, EXP PMID:20346968; IEA

Genes annotated directly: located in, IEA (104):
A0A287AS79, A0A287BD08, A0A287BQP7, A0A8W4FA48, A0A8W4FDY7, A0A8W4FFE5, ABCB6, ACSL1, ACSL5, ACSL6, AIFM2, AKAP1, ARMC1, ARMC10, ARMC12, ARMCX1, ARMCX2, ARMCX3, ATF2, BAD, BAK1, CHDH, CNR1, COX14, CPT1A,
CYB5D2, DMPK, DNAJC11, EXD2, FGD4, FOXO3, GK, GK2, HADHB, HAX1, HK1, HK3, HKDC1, LOC100520992, LRRK2, MAOB, MAVS, MFN1, MIGA1, MIGA2, MIMS2, MSTO1, MTARC2, MTCH1, MTCH2,
MTFR1L, MTOR, MTX1, MTX2, MTX3, MUL1, MYO19, NEU4, NLRX1, NME3, NME4, PDE2A, PGAM5, PGRMC2, PI4KB, PIGBOS1, PINK1, PLA2G2A, PPP1CC, PPP1R15A, PTRH2, QTRT1, QTRT2, RHOT1, RMDN3,
RPS6KB1, RTN4IP1, SAMM50, SERAC1, SFXN2, SH3GLB1, SLC25A46, SLC25A47, SLC8A3, SMIM26, SNN, SPART, SPATA19, SPIRE1, STARD7, SYNJ2BP, TAFAZZIN, TIGAR, TOMM20, TOMM20L, TOMM22, TOMM34, TOMM40, TOMM40L, TOMM5,
TOMM7, UBC, UBE2D1, USP30

Genes annotated directly: is active in, IBA | located in, IEA (21):
A0A287BBW3, A0A8W4FG15, ATAD1, BAX, BNIP3, BNIP3L, CISD2, FIS1, FUNDC1, GDAP1, KDSR, MARCHF5, MFF, MFN2, MIEF1, MIEF2, PLD6, TOMM70, VAT1, VPS13A, VPS13C

Genes annotated directly: is active in, IEA (7):
PPTC7, TSPO, BNIP1, ACACB, ACSL4, TRAF3IP3, UFL1

Genes annotated directly: is active in, IBA (7):
BOK TSPO2 BCL2L2 CYB5B BCL2L10 VPS13D A0A5G2QRP7

Genes annotated directly: located in, IEA; ISS (8):
- CYB5R3 (cytochrome b5 reductase 3)
- SOX10 (SRY-box transcription factor 10)
- HK2 (hexokinase 2)
- CPT1B (carnitine palmitoyltransferase 1B)
- RAB32 (RAB32, member RAS oncogene family)
- RSAD2 (radical S-adenosyl methionine domain containing 2)
- MAOA (monoamine oxidase A)
- SLC44A2 (solute carrier family 44 member 2)

Genes annotated directly: is active in, IEA | located in, IEA (5):
- MAPKAP1 (MAPK associated protein 1)
- GPAM (glycerol-3-phosphate acyltransferase, mitochondrial)
- ANGEL1 (angel homolog 1)
- ZNFX1 (zinc finger NFX1-type containing 1)
- DELE1 (DAP3 binding cell death enhancer 1)

Genes annotated directly: is active in, IBA | located in, IEA; ISS (5):
- RHOT2 (ras homolog family member T2)
- VDAC2 (voltage dependent anion channel 2)
- VDAC1 (voltage dependent anion channel 1)
- SPATA18 (spermatogenesis associated 18)
- VDAC3 (voltage dependent anion channel 3)

Genes annotated directly: located in, ISS; IEA (5):
- BID (BH3 interacting domain death agonist)
- CCDC127 (coiled-coil domain containing 127)
- MGST1 (microsomal glutathione S-transferase 1)
- PGRMC1 (progesterone receptor membrane component 1)
- STAR (steroidogenic acute regulatory protein)

Further genes annotated to more specific terms (2):
- BECN1 (beclin 1)
- GRK2 (G protein-coupled receptor kinase 2)
